Relations of Homo sapiens TMBIM4 in curated interaction databases, through Pathway Commons

TMBIM4 interacts with CCDC47 (IntAct/BioGRID) [PMID 17353931]; CMTM6 (IntAct) [PMID 17353931]; COX4I1 (IntAct/BioGRID) [PMID 17353931]; COX5A (IntAct) [PMID 17353931]; DDOST (IntAct/BioGRID) [PMID 17353931]; DFFA (IntAct/BioGRID) [PMID 17353931]; EIF3L (IntAct) [PMID 17353931]; EMC1 (IntAct) [PMID 17353931]; HACD3 (IntAct) [PMID 17353931]; HNRNPL (IntAct) [PMID 17353931]; MFN1 (IntAct) [PMID 17353931]; MTX1 (IntAct/BioGRID) [PMID 17353931]; MYCBP (IntAct) [PMID 17353931]; NDUFB6 (IntAct) [PMID 17353931]; ORMDL1 (IntAct) [PMID 17353931]; OTUD4 (IntAct) [PMID 17353931]; PEBP1 (IntAct) [PMID 17353931]; POGZ (IntAct/BioGRID) [PMID 32296183]; PPIB (IntAct/BioGRID) [PMID 17353931]; PRMT1 (IntAct) [PMID 17353931]; PRPSAP1 (IntAct/BioGRID) [PMID 17353931]; PSMB5 (IntAct) [PMID 17353931]; RANGAP1 (IntAct) [PMID 17353931]; RPL22 (IntAct) [PMID 17353931]; RPN2 (IntAct/BioGRID) [PMID 17353931].
TMBIM4 interacts with SGPL1 (IntAct) [PMID 17353931]; SLC22A1 (BioGRID) [PMID 31318583]; SLC27A4 (IntAct/BioGRID) [PMID 17353931]; SMIM11 (IntAct) [PMID 17353931]; SSR4 (IntAct) [PMID 17353931]; SUN2 (IntAct) [PMID 17353931]; SURF4 (IntAct) [PMID 17353931]; TMCO1 (IntAct) [PMID 17353931]; TXN (IntAct) [PMID 17353931]; VENTX (IntAct/BioGRID) [PMID 32296183]; VKORC1 (BioGRID) [PMID 21103663].